Organism: Homo sapiens
Source: Enrichr library Cancer Cell Line Encyclopedia
Set type: genes highly expressed in a cancer cell line relative to other lines
Resource: https://portals.broadinstitute.org/ccle/home

Genes (139):
CPM, GPATCH1, TRAV30, MTNR1A, CCDC198, CD34, CDC50A, URI1, GRB7, TIMD4, MMP24, SLC5A5, SPTLC3, IL4I1, SLC51B, LOC100506798, MMP7, MRPL45, TMEM259, RXFP1, CCDC146, PIGR, FAAP24, BNIP1, SOX17,
CLDN2, CD3G, CNGB1, GABRP, DGKB, SLC8A1, ZNF507, DRC10, WDR18, WNT7A, LOC283392, LOC285419, LOC100652994, TPK1, CFTR, CEP44, SFTA2, CEP89, CLDN10, MACROD2, FLJ32255, SYCE2, PTGER2, PREX2, PSORS1C3,
TRDV3, AFF4, OOEP, HOGA1, PIP4K2B, C12orf56, LOC100133311, BET1, LOC100129098, EFCAB6, CCL20, GTSF1L, CALCR, SDS, HOXA2, RNF144B, CAPN13, NRAD1, CD40, DNAI4, DNAJB13, MRPS18B, PAX8, HOXA4, LOC100506860,
KLRF1, LOC100506591, LOC100507311, LOC339822, C8orf34, CXCL5, GPR15LG, FILIP1, MED1, TM4SF4, MED16, PADI1, C2CD4A, CWC25, PDCD5, LOC100506498, TIGD6, KCNK15, TMEM37, TMEM252, SOD2, HLA-DMB, CCNE1, DRC12, ANKRD2,
FLJ45513, TRHDE, POLR2E, F2, CTTNBP2, MAB21L3, FGF18, SMIM5, LINC00472, VNN3P, LOC285943, PDZK1IP1, HGD, ERP27, LOC100507218, LOC400643, PGCKA1, FOLR3, IL17RE, OSBPL11, LOC100505776, LOC100128750, HOXA6, FGF12, LOC100505650,
NLRP2, AKAP19, CFAP47, WDR88, ACVR1B, POP4, ANKRD27, CFAP91, DCAF12L1, SOSTDC1, PSMB3, DHX16, SLC6A11, GNGT1

Gene list: TEN ENDOMETRIUM
